Pathway: auditory mechanotransduction pathway
Species: Rattus norvegicus
Database: Rat Genome Database Pathway Ontology annotations
Description: The auditory mechanotransduction pathway converts mechanical stimuli into electrical signaling that are processed by the brain and account for the perception of sound, gravity and movement. The inner ear contains the cochlea and the vestibule responsible for sound and movement mechanotransduction, respectively. The auditory mechanotransduction primarily depicts the sound generated responses by the hair cells in the organ of Corti.
Identifier: PW:0001503
Parent terms: is a mechanotransduction pathway; is a sensory system signaling pathway
Evidence codes: ISO sequence orthology

Genes annotated directly (20):
- Pls3 (plastin 3): ISO PMID:20624897
- Espn (espin): ISO PMID:19804752; ISO PMID:20624897
- Adgrv1 (adhesion G protein-coupled receptor V1): ISO PMID:20624897
- Pcdh15 (protocadherin related 15): ISO PMID:19804752; ISO PMID:22177415
- Myo1c (myosin 1C): ISO PMID:19804752
- Myo15a (myosin XVA): ISO PMID:19804752
- Actb (actin, beta): ISO PMID:20624897
- Myo3a (myosin IIIA): ISO PMID:19804752
- Ush1c (USH1 protein network component harmonin): ISO PMID:19804752; ISO PMID:22177415
- Pls1 (plastin 1): ISO PMID:20624897
- Slc17a8 (solute carrier family 17 member 8): ISO PMID:22715884
- Cdh23 (cadherin-related 23): ISO PMID:19804752; ISO PMID:22177415
- Ush2a (usherin): ISO PMID:20624897
- Actg1 (actin, gamma 1): ISO PMID:20624897
- Whrn (whirlin): ISO PMID:19804752
- Myo6 (myosin VI): ISO PMID:20624897; ISO PMID:22715884
- Myo7a (myosin VIIA): ISO PMID:19804752; ISO PMID:22177415
- Ptprq (protein tyrosine phosphatase, receptor type, Q): ISO PMID:20624897
- Ush1g (USH1 protein network component sans): ISO PMID:22177415
- Otof (otoferlin): ISO PMID:22715884
